# Meckel syndrome 14

Organism: Homo sapiens
Source: Alliance of Genome Resources disease annotations
Evidence codes: IAGP association of genotype and phenotype

A Meckel syndrome that has material basis in homozygous or compound heterozygous mutation in the TXNDC15 gene on chromosome 5q31.

Associated genes (1):
- TXNDC15 (thioredoxin domain containing 15): implicated, IAGP

Identifier: DOID:0070703
Synonyms: MKS14; TXNDC15-RELATED CONDITION
Parent terms: is a autosomal recessive disease; is a Meckel syndrome
